Organism: Homo sapiens
Source: UniBind robust binding sites (part 1 of 8)
Method: ChIP-seq peaks with a well-placed motif match, within 1000 bases of a transcription start site; from most of the collection's experiments

Genes with a site, most supported first (20916):
ENSG00000225880, LINC01128, ENSG00000230021, NOC2L, SDF4, B3GALT6, UBE2J2, INTS11, CPTP, AURKAIP1, CCNL2, MRPL20-AS1, MRPL20, MIB2, AL691432.2, CDK11B, FO704657.1, CDK11A, ENSG00000227775, FAAP20, MORN1, RER1, TPRG1L, AL513320.1, WRAP73,
GFOD3P, LRRC47, LINC01134, ACOT7, ZBTB48, VAMP3, PARK7, ENO1, ENO1-AS1, LZIC, NMNAT1, AL357140.2, DFFA, PEX14, MTOR, UBIAD1, MTHFR, CLCN6, DHRS3, AC254633.1, ENSG00000288927, DNAJC16, PLEKHM2, ZBTB17, SZRD1,
NECAP2, SDHB, UBR4, EMC1-AS1, MICOS10, CAPZB, ENSG00000158747, MICOS10-DT, ENSG00000270136, MUL1, DDOST, USP48, LINC00339, LINC01635, ENSG00000289694, CDC42, ENSG00000285752, HNRNPR, ZNF436, ZNF436-AS1, RPL11, ELOA, LYPLA2, GALE, FUCA1,
PNRC2, STPG1, SYF2, AL031432.4, ENSG00000284657, RSRP1, AL031432.3, MTFR1L, AL020996.1, ZNF593, C1orf232, DHDDS, ENSG00000289452, PIGV, GPN2, NUDC, TMEM222, STX12, AL020997.2, RPA2, EYA3, MED18, TAF12, ENSG00000229388, AL360012.1,
RNU11, GMEB1, YTHDF2, ENSG00000289291, Y_RNA, SRSF4, PEF1, ENSG00000235790, AC114488.3, KHDRBS1, TXLNA, EIF3I, TMEM234, RBBP4, TSLIG1, S100PBP, YARS1, PHC2, ENSG00000233246, ZSCAN20, SMIM12, TMEM35B, ENSG00000284773, NCDN, KIAA0319L,
CLSPN, AGO1, AGO3, ADPRS, THRAP3, STK40, SNIP1, GNL2, AL513220.1, YRDC, C1orf122, MTF1, SF3A3, UTP11, MYCBP, ENSG00000273637, NDUFS5, PPIE, CAP1, ZMPSTE24, ENSG00000259943, SMAP2, ZNF684, NFYC, SCMH1,
AC093151.8, FOXJ3, ZMYND12, PPCS, PPIH, YBX1, ENSG00000285728, EBNA1BP2, CFAP57, MIR6733, MED8, SZT2, KDM4A, ENSG00000284989, IPO13, ENSG00000288573, DPH2, CCDC24, DMAP1, KIF2C, DYNLT4, BTBD19, ENSG00000290041, LINC01144, TOE1,
MUTYH, MMACHC, CCDC163, AKR1A1, NASP, ENSG00000289407, TMEM69, POMGNT1, LRRC41, UQCRH, NSUN4, EFCAB14, LINC00853, ENSG00000225506, STIL, FAF1, CDKN2C, TTC39A, NRDC, KTI12, AL445685.1, ENSG00000285839, TXNDC12, ZFYVE9, ORC1,
PRPF38A, SCP2, CPT2, CZIB, CZIB-DT, MAGOH, MAGOH-DT, NDC1, YIPF1, TTC4, PARS2, OMA1, AL035411.3, JUN, LOC101926907, ENSG00000290013, NFIA, TM2D1, USP1, ATG4C, ITGB3BP, EFCAB7, JAK1, LEPR, LEPROT,
DNAI4, MIER1, ENSG00000289394, SERBP1, ANKRD13C, ANKRD13C-DT, ZRANB2, ZRANB2-DT, ZZZ3, USP33, MIGA1, RNA5SP21, PRKACB, ENSG00000271576, RPF1, BCL10, ENSG00000223653, GTF2B, BTBD8, ENSG00000223745, DR1, DNTTIP2, ALG14, RWDD3, RWDD3-DT,
AGL, SLC35A3, AC118553.1, ENSG00000283761, TRMT13, SASS6, DBT, ENSG00000230287, RTCA, ENSG00000224616, SLC25A24, AL359258.2, ENSG00000280186, EEIG2, PRPF38B, ENSG00000290126, STXBP3, TAF13, AL356488.2, SCARNA2, SARS1, PSRC1, PSMA5, CYB561D1, GNAI3,
ENSG00000290117, AMPD2, STRIP1, LOC105378895, LAMTOR5, LAMTOR5-AS1, LRIF1, AL360270.3, LOC101928718, DDX20, CTTNBP2NL, ST7L, CAPZA1, PHTF1, RSBN1, AL137856.1, DCLRE1B, AP4B1, HIPK1, HIPK1-AS1, BCAS2, NRAS, SIKE1, ATP1A1-AS1, PTGFRN,
MAN1A2, WDR3, GDAP2, PHGDH, ZNF697, SEC22B, POLR3C, RNF115, LIX1L-AS1, RBM8A, ENSG00000280778, ENSG00000289565, POLR3GL, ANKRD34A, RNVU1-2, MIR6077, SF3B4, OTUD7B, VPS45, ENSG00000285184, APH1A, C1orf54, MRPS21, PRPF3, TARS2,
ENSG00000203804, MCL1, LOC107985203, SETDB1, CDC42SE1, MLLT11, LYSMD1, ENSG00000163156, VPS72, PSMD4, ZNF687, ZNF687-AS1, RFX5, RFX5-AS1, PSMB4, POGZ, THEM4, S100A11, ENSG00000289935, DENND4B, CRTC2, SLC39A1, AL358472.4, RPS27, TPM3,
UBAP2L, LTAP1, HAX1, PYGO2, ENSG00000271380, SHC1, CKS1B, SLC50A1, DPM3, TRIM46, KRTCAP2, MTX1, RUSC1, RUSC1-AS1, GON4L, SYT11, KHDC4, SSR2, LOC105371729, SLC25A44, SMG5, TMEM79, TSACC, CCT3, MIR9-1HG,
IQGAP3, NAXE, GPATCH4, BCAN-AS2, METTL25B, ISG20L2, MRPL24, ETV3, PIGM, COPA, NCSTN, USF1, ENSG00000289121, PFDN2, NIT1, UFC1, NDUFS2, SDHC, ENSG00000289141, AL592295.4, AL592295.5, DUSP12, UHMK1, NUF2, RGS5,
LOC127814295, ALDH9A1, ENSG00000215838, TMCO1, ENSG00000224358, POGK, POU2F1, ENSG00000272205, TIPRL, BLZF1, NME7, FIRRM, METTL18, SCYL3, FMO4, METTL13, PIGC, KLHL20, DARS2, CENPL, ZBTB37, GAS5, RC3H1, RC3H1-DT, CACYBP,
LOC105371622, C1orf220, AXDND1, TOR1AIP2, TOR1AIP1, AL353708.3, QSOX1, STX6, SMG7-AS1, SMG7, TSEN15, EDEM3, SWT1, TRMT1L, IVNS1ABP, ENSG00000273004, NEK7, KIF14, DDX59, DDX59-AS1, TIMM17A, RNPEP, PPP1R12B, ADIPOR1, PPP1R15B,
ENSG00000288934, MDM4, ELK4, CD46, C1orf74, UTP25, LINC00467, ENSG00000287033, LINC02608, PPP2R5A, NSL1, TATDN3, RPS6KC1, SMYD2, GPATCH2, SPATA17, RRP15, IARS2, RAB3GAP2, TAF1A, TAF1A-AS1, MIA3, AIDA, BROX, DISP1,
FBXO28, WDR26, ENSG00000289962, SDE2, ENSG00000289341, ACBD3, LIN9, ZNF678, SNAP47, JMJD4, GUK1, IBA57, TRIM11, AL139288.1, RAB4A, RAB4A-AS1, TAF5L, URB2, TTC13, ARV1, GNPAT, FSAF1, TSNAX, TSNAX-DT, TSNAX-DISC1,
ENSG00000287856, COA6, COA6-AS1, TOMM20, SNORA14B, RBM34, ENSG00000289114, ARID4B, GGPS1, TBCE, LOC124904559, B3GALNT2, HEATR1, MTR, EXO1, ENSG00000288723, ADSS2, COX20, BX323046.2, HNRNPU, BX323046.1, TFB2M, CNST, AHCTF1, ZNF695,
ZNF670-ZNF695, ZNF670, ZNF669, LINC02897, ENSG00000227671, ENSG00000290683, ZNF496, ZNF496-DT, ENSG00000289728, SH3BP5L, MIR3124, PGBD2, LARP4B, GTPBP4, AL359878.1, WDR37, IDI1, TASOR2, GDI2, AL596094.1, FBH1, ANKRD16, KIN, ATP5F1C, TAF3,
UPF2, DHTKD1, CDC123, NUDT5, MCM10, PHYH, PRPF18, DCLRE1C, MEIG1, MINDY3, RSU1, LOC105376435, NSUN6, ARL5B, DNAJC1, COMMD3, COMMD3-BMI1, PDSS1, SELENOOLP, ENSG00000279212, YME1L1, MASTL, ACBD5, AL160291.1, RAB18,
ZNF438, AL359546.1, LOC124906892, ITGB1, ITGB1-DT, CREM, AL392046.1, ZNF33A, BMS1, CSGALNACT2, CSGALNACT2-DT, HNRNPF, ZNF485, CAP1P2, PARGP1, TIMM23, BMS1P1, ENSG00000254929, ERCC6, TIMM23B-AGAP6, TIMM23B, PARG, ENSG00000226200, ASAH2B, AL589794.2,
CSTF2T, UBE2D1, TFAM, CCDC6, RTKN2, ADO, JMJD1C, AL133551.1, HERC4, DDX50, DDX21, TACR2, FAM241B, SAR1A, EIF4EBP2, MCU, NUDT13, ECD, FAM149B1, MRPS16, ENSG00000227540, BMS1P4-AGAP5, GLUD1P3, BMS1P4, ENSG00000290737,
SEC24C, LOC124902453, ZSWIM8, KAT6B, SAMD8, ENSG00000272692, AC010997.5, POLR3A, ANXA11, GHITM, WAPL, WAPL-DT, MINPP1, MIR4678, ENSG00000286445, ATAD1, CFL1P1, IFIT3, KIF20B, AL157400.3, TNKS2, TNKS2-DT, BTAF1, CPEB3, CEP55,
FRA10AC1, NOC3L, ENTPD1-AS1, TM9SF3, LCOR, RRP12, AL355490.2, R3HCC1L, HPS1, HPS1-AS1, ENSG00000289758, ENTPD7, AL133353.1, COX15, CUTC, ENSG00000285932, CHUK, ENSG00000227492, HIF1AN, SLF2, AL138762.1, MRPL43, TWNK, KAZALD1-DT, ENSG00000288844,
POLL, DPCD, FBXW4, AC010789.2, NPM3, ARMH3, HPS6, NOLC1, ACTR1A, TRIM8, ENSG00000166272, NT5C2, PDCD11, ATP5MK, STN1, MXI1, SMNDC1, PDCD4, ENSG00000203497, SHOC2, BBIP1, ZDHHC6, VTI1A, HABP2, NHLRC2,
DCLRE1A, SHTN1, AC023283.1, LINC00867, FAM204A, BAG3, MCMBP, SEC23IP, ATE1, ENSG00000226864, C10orf88, BUB3, EDRF1, EDRF1-DT, AL158835.2, C10orf143, TUBGCP2, ZNF511, ZNF511-PRAP1, MTG1, CYP2E1, BET1L, RIC8A, SIRT3, PSMD13,
IFITM2, ENSG00000288681, PIDD1, RPLP2, TSPAN4, CHID1, TSSC4, ZNF195, RHOG, FHIP1B, CNGA4, SMPD1, ARFIP2, TIMM10B, ENSG00000283977, RRP8, ILK, AC091564.2, TAF10, MRPL17, EIF3F, TRIM66, RPL27A, TMEM9B, ENSG00000254860,
TMEM41B, IPO7, ZNF143, ZNF143-AS1, WEE1, CTR9, ZBED5, ZBED5-AS1, C11orf58, RPS13, PIK3C2A, SERGEF, SAAL1, ENSG00000255254, HPS5, GTF2H1, TSG101, ENSG00000289499, UEVLD, SPTY2D1, ZDHHC13, E2F8, FANCF, LIN7C, BDNF-AS,
KIF18A, METTL15, ARL14EP, ARL14EP-DT, DNAJC24, DCDC1, EIF3M, CSTF3, CSTF3-DT, TRIM44, RAG1, TRAF6, ENSG00000280331, TTC17, AC087276.2, ALKBH3, ENSG00000246250, PRDM11, SLC35C1, PEX16, ATG13, HARBI1, ZNF408, ARHGAP1, CSTPP1,
NR1H3, ACP2, MADD, SLC39A13, SLC39A13-AS1, PSMC3, CELF1, KBTBD4, NDUFS3, AGBL2, FNBP4, NUP160, SSRP1, TIMM10, CLP1, ZDHHC5, MED19, TMX2, TMX2-CTNND1, SELENOH, ENSG00000254732, LPXN, ZFP91, ENSG00000255073, FAM111A,
FAM111A-DT, LOC100422399, ENSG00000255139, OSBP, MRPL16, PRPF19, ENSG00000257052, VPS37C, TMEM138, CYB561A3, TMEM216, CPSF7, SDHAF2, ENSG00000256591, TMEM258, FEN1, MIR611, FTH1, ENSG00000279491, INCENP, AP002793.1, TUT1, ENSG00000255508, MTA2, B3GAT3,
GANAB, INTS5, SNORA57, CSKMT, ENSG00000255432, C11orf98, UBXN1, BSCL2, TTC9C, ZBTB3, POLR2G, TAF6L, AP001160.2, TMEM179B, AP001160.3, TMEM223, MIR6514, STX5, STX5-DT, WDR74, COX8A, ENSG00000256100, OTUB1, TRPT1, NUDT22,
DNAJC4, FKBP2, LOC114841035, PPP1R14B, PPP1R14B-AS1, BAD, GPR137, PRDX5, TRMT112, SF1, ENSG00000269038, MEN1, ARL2, ARL2-SNX15, CDCA5, ZFPL1, VPS51, AP003068.3, ZNHIT2, ENSG00000278952, SYVN1, ENSG00000289883, MALAT1, AP000769.2, ENSG00000260233,
ZNRD2, PCNX3, KAT5, RNASEH2C, CFL1, EFEMP2, FIBP, SART1, BANF1, EIF1AD, SF3B2, KLC2, LOC124902694, RAB1B, ENSG00000254762, YIF1A, SLC29A2, DPP3, ENSG00000255517, ZDHHC24, ACTN3, RCE1, PC, ANKRD13D, AP001885.2,
RPS6KB2, CORO1B, AIP, CDK2AP2, ENSG00000289343, NUDT8, NDUFS8, GLTC1, C11orf24, LOC105369363, IGHMBP2, MRPL21, LTO1, FADD, CTTN, ENSG00000246889, RNF121, XNDC1N, XNDC1N-ZNF705EP-ALG1L9P, NUMA1, LRRC51, LRTOMT, LAMTOR1, ANAPC15, ARAP1,
FAM168A, PAAF1, COA4, C2CD3, PPME1, RPS3, SNORD15A, SERPINH1, UVRAG, ENSG00000255507, THAP12, GVQW3, CLNS1A, INTS4, NDUFC2, NDUFC2-KCTD14, ALG8, KCTD21-AS1, PRCP, DDIAS, ANKRD42, ANKRD42-DT, CCDC90B, ENSG00000255234, DLG2,
TMEM126B, TMEM126A, CREBZF, PICALM, ENSG00000254699, HIKESHI, CTSC, LOC101929174, CHORDC1, ENSG00000280367, CEP295, TAF1D, BKGD, ENSG00000284057, MED17, PANX1, FUT4, CWC15, KDM4D, FAM76B, CEP57, MTMR2, CCDC82, JRKL, ARHGAP42,
ARHGAP42-AS1, CEP126, DCUN1D5, MSANTD4, CWF19L2, NPAT, ATM, C11orf65, CFAP68, FDXACB1, ENSG00000258529, PIH1D2, NKAPD1, TIMM8B, SDHD, ENSG00000255292, PTS, TTC12, TTC12-DT, BUD13, BUD13-DT, ZPR1, PAFAH1B2, ENSG00000254678, PCSK7,
RNF214, CEP164, AP000892.1, MPZL3, UBE4A, ARCN1, RPS25, TRAPPC4, ENSG00000283704, HYOU1, VPS11, LOC124902769, HMBS, H2AX, DPAGT1, ENSG00000289124, HINFP, TLCD5, ARHGEF12, TBCEL, HSPA8, AP000926.2, ZNF202, ENSG00000290080, FYRD1,
SPA17, SIAE, MSANTD2, MSANTD2-AS1, ROBO3, CCDC15, CCDC15-DT, TMEM218, ENSG00000289631, ENSG00000149557, STT3A, DDX25, PUS3, ENSG00000255027, FOXRED1, SRPRA, TIRAP, APLP2, ENSG00000279711, AP000911.1, KDM5A, CCDC77, WNK1, RAD52, AC004803.1,
ERC1, FBXL14, ADIPOR2, DCP1B, AC005342.1, ITFG2-AS1, ITFG2, ENSG00000258325, PARP11, FERRY3, RAD51AP1, NCAPD2, MRPL51, GAPDH, ENSG00000255966, NOP2, ING4, AC125494.1, ZNF384, ENSG00000289303, COPS7A, AC125494.3, ENSG00000288814, MLF2, USP5,
LRRC23, ENSG00000111671, RPL13P5, C12orf57, RNU7-1, U47924.2, EMG1, PHB2, ENSG00000290146, PEX5, AC018653.1, NECAP1, ENSG00000279865, PHC1, M6PR, LOC105369728, ENSG00000291107, ETV6, BORCS5, LOH12CR2, DDX47, WBP11, C12orf60, EPS8, STRAP,
PYROXD1, RECQL, GOLT1B, DNAI7, ETFRF1, TM7SF3, STK38L, CCDC91, AC022364.1, IPO8, AC012673.1, CAPRIN2, LINC00941, AC010198.1, ETFBKMT, AMN1, AMN1-AS1, YARS2, AC087588.3, ALG10, ALG10B, PPHLN1, ZCRB1, TWF1, ENSG00000273015,
ENSG00000289229, ARID2, SENP1, PFKM, ASB8, ZNF641, AC090115.1, CCNT1, ARF3, ENSG00000272822, PRKAG1, KMT2D, ENSG00000258017, TUBA1C, ENSG00000258101, MCRS1, TMBIM6, NCKAP5L, BCDIN3D-AS1, BCDIN3D, RACGAP1, SMARCD1, COX14, AC074032.1, CERS5,
LARP4, LETMD1, TFCP2, DAZAP2, ATG101, KRT8, KRT18, EIF4B, TNS2, SPRYD3, CSAD, ZNF740, PFDN5, ENSG00000288663, AAAS, SP1, PRR13, ENSG00000257379, PCBP2, SMUG1, BLOC1S1, ENSG00000258311, ORMDL2, SARNP, DNAJC14,
TMEM198B, PYM1, IKZF4, RPS26, AC034102.3, RPL41, ZC3H10, MYL6B, SMARCC2, AC073896.4, RNF41, NABP2, PAN2, STAT2, ATP5F1B, NACA, NEMP1, R3HDM2, R3HDM2-DT, ARHGAP9, MARS1, DDIT3, LOC128125814, PIP4K2C, OS9,
TSPAN31, TSFM, MON2, RXYLT1, XPOT, LEMD3, LOC124902953, LLPH, LLPH-DT, TMBIM4, ENSG00000228144, HELB, SAXO6, RAP1B, ENSG00000289173, NUP107, LOC100507250, SLC35E3, MDM2, CPSF6, FRS2, CCT2, MIR3913-1, MIR3913-2, CNOT2,
PRANCR, ZFC3H1, THAP2, TBC1D15, ATXN7L3B, AC025257.1, CAPS2, GLIPR1L2, KRR1, PHLDA1, ENSG00000257839, BBS10, PPP1R12A, PPP1R12A-AS1, RLIG1, BTG1, ENSG00000245904, UBE2N, CRADD, CEP83, CEP83-DT, NDUFA12, METAP2, AMDHD1, CCDC38,
ELK3, NEDD1, LINC02453, ACTR6, SCYL2, DEPDC4, WASHC3, NUP37, PARPBP, HSP90B1, TTC41P, MIR3652, UQCC6, TDG, ENSG00000288744, ALDH1L2, WASHC4, APPL2, AC078874.1, POLR3B, RIC8B, ENSG00000257545, PWP1, FICD, LINC01498,
SART3, CORO1C, SVOP, ENSG00000279630, USP30, ALKBH2, KCTD10, UBE3B, FAM222A, GIT2, C12orf76, IFT81, ARPC3, SH2B3, ATXN2, ATXN2-AS, BRAP, ACAD10, TMEM116, ERP29, TRAFD1, RPL6, PTPN11, OAS3, SDSL,
RBM19, SPRING1, RNFT2, FBXW8, RFC5, WSB2, SUDS3, LOC124903031, PRKAB1, PRKAB1-AS1, RAB35, RAB35-AS1, GCN1, COX6A1, ENSG00000111780, DYNLL1, SRSF9, POP5, MLEC, SPPL3, ANAPC5, RNF34, KDM2B, RHOF, AC084018.1,
PSMD9, ENSG00000256950, AC069503.4, LINC02985, DIABLO, VPS33A, ENSG00000256861, RSRC2, KNTC1, DENR, VPS37B, ABCB9, OGFOD2, ENSG00000256028, ARL6IP4, SBNO1-AS1, SBNO1, MIR8072, KMT5A, SNRNP35, TMED2, ENSG00000247373, DDX55, GTF2H3, EIF2B1,
ATP6V0A2, SLC15A4, SFSWAP, PUS1, ENSG00000255992, FBRSL1, PXMP2, POLE, ENSG00000256632, PGAM5, GOLGA3, CHFR, ENSG00000236617, ZNF605, LOC124903064, ZNF26, ZNF84, ZNF84-DT, ZNF140, ZNF268, MPHOSPH8, MICU2, MIPEP, PCOTH, PARP4,
NUP58, AL590787.1, RPL21, ENSG00000234772, ENSG00000275294, MTIF3, ENSG00000289827, ENSG00000186184, PAN3, POMP, ENSG00000289569, HMGB1, USPL1, HSPH1, BRCA2, ZAR1L, N4BP2L2, RFC3, ALG5, SUPT20H, UFM1, LINC00571, PROSER1, NHLRC3, MRPS31,
SLC25A15, MTRF1, VWA8, VWA8-AS1, AKAP11, NUFIP1, GPALPP1, TPT1, ENSG00000170919, COG3, ZC3H13, CPB2-AS1, SUCLA2, NUDT15, MED4, RB1, RB1-DT, FNDC3A, PHF11, TRIM13, MIR3613, WDFY2, DHRS12, ENSG00000231856, ATP7B,
ALG11, MRPS31P5, VPS36, ENSG00000250299, ENSG00000273784, SUGT1, SUGT1-DT, DIAPH3, PCDH9, BORA, MZT1, DIS3, PIBF1, COMMD6, CLN5, ENSG00000283208, OBI1, NDFIP2, NDFIP2-AS1, SPRY2, TGDS, UGGT2, TM9SF2, ENSG00000280734, ENSG00000203441,
FGF14-IT1, FGF14-AS2, TPP2, BIVM, ERCC5, LIG4, ABHD13, NAXD, NAXD-AS1, CARS2, ING1, ANKRD10, ARHGEF7, AL353704.1, TUBGCP3, ATP11A, ENSG00000274922, PCID2, CUL4A, DCUN1D2, SLC9D1, CDC16, CHAMP1, CCNB1IP1, TEP1,
ENSG00000259130, METTL17, HNRNPC, SUPT16H, LOC107984643, CHD8, TOX4, RAB2B, METTL3, OXA1L, OXA1L-DT, MRPL52, LRP10, PSMB5, NGDN, RNF31, PSME2, ENSG00000259529, IPO4, AL136295.17, TINF2, ENSG00000289979, SDR39U1, ENSG00000258744, PPP2R3C,
PRORP, ENSG00000258790, PSMA6, TRAPPC6B, PNN, PNN-AS1, FBXO33, LOC105370460, DORIP1, ENSG00000258633, KLHL28, TOGARAM1, FKBP3, FANCM, RPL36AL, MGAT2, KLHDC2, ARF6, ENSG00000214900, SOS2, TMX1, PSMC6, GMFB, GCH1, SOCS4,
WDHD1, MAPK1IP1L, DLGAP5, ATG14, AP5M1, EXOC5, ARID4A, PSMA3-AS1, JKAMP, L3HYPDH, PPP2R5E, ENSG00000261242, WDR89, LOC105370532, ESR2, AL161756.1, MTHFD1, ENSG00000234911, CHURC1-FNTB, CHURC1, ATP6V1D, EIF2S1, PLEKHH1, PIGH, ZFP36L1,
ENSG00000289626, DCAF5, EXD2, SLC39A9, ERH, SRSF5, COX16, ADAM21, SYNJ2BP, SYNJ2BP-COX16, MED6, MAP3K9, MAP3K9-DT, LOC124903342, DCAF4, ZFYVE1, PSEN1, DNAL1, PTGR2, ENSG00000258653, ZNF410, COQ6, FAM161B, ABCD4, FCF1,
AREL1, DLST, EIF2B2, ACYP1, NEK9, AL049780.2, GPATCH2L, AC016526.4, ANGEL1, CIPC, ENSG00000259164, POMT2, GSTZ1, SAMD15, TMED8, AHSA1, VIPAS39, SPTLC2, ALKBH1, SLIRP, SNW1, SLIRP-OT1, ADCK1, GTF2A1, GTF2A1-AS1,
SEL1L, TDP1, PSMC1, NRDE2, GLRX5, SNHG10, ATG2B, GSKIP, PAPOLA, ENSG00000260806, CYP46A1, ENSG00000258982, WARS1, WDR25, LINC00523, HSP90AA1, CINP, TECPR2, EIF5, ENSG00000291313, MARK3, TRMT61A, ENSG00000260285, ATP5MJ, ENSG00000279140,
CEP170B, CLBA1, PACS2, BRF1, TEX22, TEDC1, NIPA2, MKRN3, AC090983.1, AVEN, EMC7, PGBD4, EMC4, NOP10, NUTM1, GOLGA8B, AQR, DPH6, DPH6-DT, MEIS2, TSLIG3B, FSIP1, LOC105370941, EIF2AK4, SRP14,
SRP14-DT, KNSTRN, KNL1, RAD51, RAD51-AS1, VPS18, INO80, NDUFAF1, RPAP1, VPS39, ENSG00000261002, TMEM87A, GANC, ZNF106, SNAP23, UBR1, CCNDBP1, AC068724.1, LOC124903478, MAPDA, LCMT2, TUBGCP4, ZSCAN29, SERINC4, HYPK,
MFAP1, WDR76, GOLM2, ENSG00000289277, CTDSPL2, ENSG00000259595, SPG11, SLC28A2-AS1, AC051619.11, AFG2B, BLOC1S6, ENSG00000260170, SECISBP2L, GALK2, COPS2, ENSG00000259467, DTWD1, FAM227B, GABPB1, ENSG00000244879, GABPB1-IT1, USP8, SPPL2A, ENSG00000273674, AP4E1,
ARPP19, ATOSA, ENSG00000287500, RSL24D1, RAB27A, PIGB, PIGBOS1, CCPG1, PIERCE2, DNAAF4, DNAAF4-CCPG1, LINC03065, POLR2M, MINDY2, MINDY2-DT, GTF2A2, BNIP2, ENSG00000259238, TLN2, RPS27L, USP3, SNX1, CSNK1G1, TRIP4, PLEKHO2,
ENSG00000249240, PDCD7, CLPX, DPP8, SLC24A1, INTS14, RAB11A, TIPIN, MAP2K1, SNAPC5, MIR4512, AAGAB, IQCH, KIF23, KIF23-AS1, RPLP1, THAP10, LRRC49, HEXA, HEXA-AS1, ENSG00000260729, BBS4, HIGD2B, STOML1, PML,
UBL7, UBL7-DT, ARID3B, CLK3, AC100835.1, EDC3, SCAMP2, COMMD4, MAN2C1, ENSG00000260274, AC105137.2, SNUPN, IMP3, AC105020.6, LOC101929408, FBXO22, HMG20A, PEAK1, CIB2, IDH3A, SKIC8, AC090607.5, IREB2, ST20-MTHFS, ENSG00000288604,
ENSG00000277782, TLNRD1, EFL1, SAXO2, RPS17, ENSG00000278013, ENSG00000284803, SNHG21, AC105339.6, RAMAC, C15orf40, ENSG00000288850, BTBD1, MIR4515, ENSG00000176700, ENSG00000291159, WDR73, SEC11A, DET1, ENSG00000173867, AEN, FANCI, WDR93, PEX11A, AP3S2,
SEMA4B, GDPGP1, CIB1, ENSG00000284626, NGRN, ENSG00000275674, ZNF774, IQGAP1, BLM, CRTC3-AS1, UNC45A, VPS33B, VPS33B-DT, AC068831.6, ENSG00000284946, AC106028.2, AC106028.4, ENSG00000272888, ENSG00000288872, CHD2, MIR3175, LUNAR1, TTC23, LRRC28, MEF2A,
SNRPA1, SNRPA1-DT, PCSK6, PCSK6-AS1, TM2D3, ENSG00000289028, MPG, LUC7L, FAM234A, AXIN1, MRPL28, PGAP6, RPL23AP5, PIGQ, ENSG00000282907, RAB40C, RHOT2, STUB1, STUB1-DT, WDR24, Z92544.2, ANTKMT, UBE2I, AC120498.9, TSR3,
GNPTG, UQCC4, MAPK8IP3, EME2, MRPS34, NUBP2, SPSB3, MSRB1, TBL3, ENSG00000277602, ZNF598, NTHL1, TSC2, TRAF7, SNORD60, SNHG19, ENSG00000281010, ECI1, RNPS1, ENSG00000260778, TEDC2, ENSG00000260874, PDPK1, ENSG00000215154, LOC652276,
ENSG00000260565, KCTD5, ENSG00000279901, PRSS27, SRRM2-AS1, SRRM2, LOC101929566, LOC124903629, ZNF205, ZNF213, ZNF213-AS1, ZNF200, ZNF263, ZNF174, ZSCAN32, NAA60, ZNF597, ENSG00000263212, SLX4, DNAAF8, ANKS3, ENSG00000140650, TMEM186, USP7, NUBP1,
ENSG00000289073, CLEC16A, TXNDC11, ZC3H7A, AC010654.1, RSL1D1, ENSG00000263307, GSPT1, SNX29, NPIPB2, ERCC4, COQ7, COQ7-DT, CCP110, KNOP1, IQCK, REXO5, ERI2, LYRM1, DCUN1D3, METTL9, MOSMO, AC092119.3, COG7, LOC124903667,
UBFD1, EARS2, NDUFAB1, PALB2, DCTN5, TNRC6A, ARHGAP17, ENSG00000260714, ENSG00000262587, LCMT1P1, AC133552.5, LCMT1, LCMT1-AS1, ZKSCAN2, ZKSCAN2-DT, NSMCE1, NSMCE1-DT, KATNIP, GTF3C1, CLN3, ENSG00000261832, SH2B1, TUFM, AC133550.3, RABEP2,
NFATC2IP, KIF22, HIRIP3, INO80E, PPP4C, CD2BP2, ENSG00000260219, TBC1D10B, ZNF48, ZNF768, ENSG00000278922, ZNF747, ZNF747-DT, ENSG00000261459, FBRS, SRCAP, SRCAP-AS1, PHKG2, RNF40, CFAP119, ZNF629, MIR762HG, MIR4519, FBXL19, FBXL19-AS1,
SETD1A, AC135048.3, STX4, ZNF668, ZNF646, KAT8, AC135050.5, ARMC5, AC026471.1, RUSF1, RUSF1-DT, AC074050.2, CLUHP3, KRABD5, ZNF267, PHKB, ITFG1, LONP2, N4BP1, ENSG00000289119, AKTIP, OGFOD1, NUDT21, RSPRY1, PSME3IP1,
CIAPIN1, COQ9, POLR2C, USB1, ZNF319, CFAP20, ENSG00000260927, CSNK2A2, GINS3, AC009118.2, SETD6, ENSG00000289004, ENSG00000246898, ENSG00000260851, TK2, AC010542.4, CIAO2B, CES2, E2F4, FBXL9P, TMEM208, ATP6V0D1, ATP6V0D1-DT, RIPOR1, ACD,
PARD6A, ENKD1, C16orf86, NUTF2, CENPT, EDC4, ENSG00000261884, PSMB10, CHTF8, DERPC, UTP4, PDF, NIP7, COG8, WWP2, EXOSC6, DDX19B, ENSG00000260537, DDX19A, DDX19A-DT, COG4, SF3B3, VAC14, CMTR2, LOC102723786,
ZNF23, ENSG00000247324, ZNF19, AP1G1, ATXN1L, IST1, DHODH, DHX38, TXNL4B, LINC01572, ZFHX3-AS1, PSMD7, PSMD7-DT, RFWD3, TMPOP2, WDR59, CFDP1, AC009163.7, GABARAPL2, KARS1, ENSG00000166848, MON1B, WWOX, DYNLRB2, ENSG00000259867,
ENSG00000260213, ATMIN, C16orf46, ENSG00000245059, GCSH, ENSG00000260643, ENSG00000284512, HSBP1, CDH13-AS2, ENSG00000288849, MLYCD, TAF1C, USP10, ZDHHC7, GINS2, COX4I1, EMC8, AC135012.2, KLHDC4, ZC3H18, ENSG00000289151, CYBA, ACSF3, ZNF778, ZNF778-DT,
RPL13, ENSG00000200084, CHMP1A, SPATA33, VPS9D1, ZNF276, DRC4, VPS53, CRK, MYO1C, INPP5K, PITPNA-AS1, OVCA2, AC090617.10, MIR212, MIR132, TSR1, ENSG00000289388, CTNS, SHPK, ENSG00000262304, ZZEF1, CYB5D2, MYBBP1A, MED11,
AC091153.4, RNF167, SLC25A11, PFN1, SPAG7, AC004771.4, ZNF232, ZNF232-AS1, NUP88, RPAIN, C1QBP, DHX33, ENSG00000262099, DERL2, MIS12, PIMREG, TXNDC17, KIAA0753, LOC122526780, MED31, C17orf100, RNASEK-C17orf49, BACC1, PHF23, ELP5,
CTDNEP1, GPS2, PLSCR3, TMEM102, ZBTB4, ENSG00000181222, EIF4A1, ENSG00000264772, CD68, MPDU1, MPDU1-AS1, WRAP53, CNTROB, TRAPPC1, PER1, BORCS6, LINC00324, SLC25A35, KRABD2, AC135178.4, RPL26, ENSG00000263809, ENSG00000288750, CFAP52, STX8,
SCO1, ADPRM, ELAC2, LINC02093, COX10, COX10-DT, TRIM16, NCOR1, PIGL, COPS3, PEMT, AC020558.1, DRG2, SMCR8, TOP3A, TRIM16L, TVP23B, SACK1G, B9D1, MAPK7, AKAP10, USP22, DHRS7B, TMEM11, TMEM11-DT,
TNFAIP1, IFT20, POLDIP2, VMA12, ENSG00000258924, PIGS, SUPT6H, SDF2, NEK8, FAM222B, FLOT2, AC024267.6, PHF12, GOSR1, CRLF3, TEFM, NF1, MIR4733HG, MIR4733, UTP6, PSMD11, CCT6B, ZNF830, RAD51D, SLFN5,
AC022916.1, ENSG00000289211, PEX12, RPL23, SNORA21, RPL19, STARD3, ERBB2, PGAP3, WIPF2, CDC6, RARA, LOC105371773, CCR7, KRT10-AS1, ODAD4, NKIRAS2, DNAJC7, RAB5C, ENSG00000267261, ENSG00000267658, GHDC, NAGLU, ENSG00000266929, COASY,
MLX, PSMC3IP, AC067852.5, VPS25, BECN1, PSME3, MIR6781, PTGES3L-AARSD1, RUNDC1, PTGES3L, RPL27, BRCA1, NBR2, NBR1, ENSG00000267002, ENSG00000267340, DHX8, TMEM101, HROB, TMUB2, ASB16-AS1, ATXN7L3, GPATCH8, EFTUD2, DNAAF19,
KIF18B, ENSG00000267334, NMT1, DCAKD, ENSG00000233483, ENSG00000267278, GOSR2, ENSG00000261886, ENSG00000262633, ENSG00000262879, LRRC46, MRPL10, SP2, ENSG00000264920, CDK5RAP3, SNX11, SNF8, ENSG00000289021, FAM117A, KAT7, DLX4, MRPL27, EME1, ANKRD40, LUC7L3,
NME1-NME2, NME1, NME2, PCTP, MRPS23, SRSF1, ENSG00000266086, ENSG00000279069, MKS1, LPO, LOC105371841, SUPT4H1, MTMR4, ENSG00000289147, RAD51C, TEX14, IGBP1C, PRR11, SKA2, SMG8, CLTC, AC091271.1, VMP1, PTRH2, HEATR6,
ENSG00000267416, USP32, BCAS3, METTL2A, DCAF7, ENSG00000288894, TACO1, CCDC47, DDX42, PSMC5, FTSJ3, SMARCD2, POLG2, DDX5, CEP95, PSMD12, SLC39A11, COG1, VCF1, MTNAP1, RPL38, NAT9, SLC38A12, MRPL58, ATP5PD,
KCTD2, ARMC7, NT5C, ENSG00000279035, GRB2, ENSG00000265342, TMEM94, CASKIN2, TSEN54, RECQL5, SAP30BP, MRPL38, ACOX1, TEN1, TEN1-CDK3, EXOC7, JMJD6, METTL23, MFSD11, SRSF2, SNHG20, SEC14L1, SCARNA16, MIR6516, TNRC6C,
PGS1, USP36, CANT1, CBX8, TBC1D16, CCDC40, RNF213, ENDOV, RNF213-AS1, AC120024.1, TEPSIN, NDUFAF8, SLC38A10, ACTG1, ENSG00000289182, FAAP100, OXLD1, CCDC137, HGS, ARL16, AC139530.1, ENSG00000262660, MRPL12, MCRIP1, P4HB,
ARHGDIA, ANAPC11, ALYREF, SIRT7, MAFG, ASPSCR1, LRRC45, CENPX, GPS1, RFNG, DUS1L, CCDC57, CSNK1D, ENSG00000287737, CYBC1, AC132938.6, WDR45B, ENSG00000279613, TYMS, ENSG00000176912, AP001178.1, YES1, AP000894.4, SMCHD1, CBX3P2,
MYL12A, AP005329.3, MYL12B, MYL12-AS1, RAB12, NDUFV2, ENSG00000265257, ENSG00000288939, ANKRD12, NDUFV2-AS1, NAPG, CHMP1B, MPPE1, AP001269.4, AFG3L2, CEP76, PSMG2, PTPN2, SEH1L, RNMT, MIMS1, ESCO1, SNRPD1, RIOK3, RMC1,
IMPACT, SS18, TRAPPC8, AC009831.1, ZNF397, ZNF24, ZNF396, INO80C, ENSG00000267140, ENSG00000289891, RMP24, ENSG00000278986, RPRD1A, ELP2, SLC39A6, ENSG00000288917, PIK3C3, ATP5F1A, ARK2N, HDHD2, SMAD2, C18orf32, AC100778.3, MIR1539, MBD1,
CXXC1, ME2, ELAC1, ENSG00000267699, SMAD4, ENSG00000289868, MBD2, POLI, ENSG00000277324, TXNL1, NARS1, ATP8B1-AS1, KDSR, KDSR-DT, VPS4B, SERPINB8, LOC105372165, TMX3, RTTN, LOC105372180, CNDP2, ZNF407, ZNF407-AS1, PTGR3, ADNP2,
TPGS1, ENSG00000266933, POLRMT, RNF126, AC004156.1, PTBP1, R3HDM4, SBNO2, MIDN, ENSG00000288704, CIRBP, CIRBP-AS1, PWWP3A, NDUFS7, RPS15, C19orf25, ADAMTSL5, UQCR11, ENSG00000267059, KLF16, AC012615.1, ABHD17A, ADAT3, SCAMP4, AP3D1,
PLEKHJ1, SF3A2, MIR6789, TIMM13, LMNB2, SLC39A3, ENSG00000267001, SGTA, ENSG00000288906, TLE5, GNA15-DT, NCLN, FZR1, MFSD12, AC005786.2, MRPL54, DAPK3, SIRT6, ANKRD24, UBXN6, AC011498.1, HDGFL2, DPP9, FEM1A, AC005523.1,
RPL36, HSD11B1L, MICOS13, CATSPERD, LONP1, DUS3L, MLLT1, CLPP, AC011491.3, GTF2F1, ENSG00000214347, MIR6790, TNFSF9, GPR108, TRIP10, AC025278.1, ZNF557, MBD3L3, ARHGEF18, ENSG00000267852, XAB2, PET100, ENSG00000268400, ELAVL1, ENSG00000289255,
RAB11B, MIR4999, RAB11B-AS1, ZNF414, ZNF558, MBD3L1, AC008734.2, ZNF317, ENSG00000283108, ZNF266, ENSG00000287275, ZNF121, ZNF561, ZNF561-AS1, ZNF562, ENSG00000196605, FBXL12, UBL5, PPAN, PPAN-P2RY11, EIF3G, DNMT1, ICAM1, TYK2, CDC37,
MIR1181, ILF3, ILF3-DT, YIPF2, TIMM29, PRKCSH, ODAD3, ZNF653, ENSG00000267477, ELOF1, ZNF136, ENSG00000196826, ZNF564, ZNF791, ZNF490, WDR83OS, ENSG00000269590, DHPS, ENSG00000285589, FBXW9, FARSA, RAD23A, STX10, IER2, YJU2B,
C19orf53, AC008686.1, PODNL1, DCAF15, ASF1B, ADGRL1-AS1, DDX39A, DNAJB1, NDUFB7, ADGRE3, ZNF333, TPM4, RAB8A, FAM32A, AP1M1, AC020911.3, C19orf44, CALR3, CHERP, AC008764.6, SLC35E1, LOC105372295, MED26, ENSG00000141979, TMEM38A,
SMIM7, ENSG00000268790, USE1, BABAM1, ENSG00000269307, DDA1, MVB12A, AC010319.3, MAP1S, RPL18A, ARRDC2, PIK3R2, ENSG00000268173, ENSG00000269145, PGPEP1, GDF15, KXD1, UBA52, REX1BD, COPE, DDX49, TMEM161A, ENSG00000064489, RFXANK, ENSG00000213999,
BORCS8, NR2C2AP, SUGP1, MAU2, GATAD2A, TSSK6, NDUFA13, ENSG00000258674, ATP13A1, ENSG00000266904, ZNF56P, ZNF43, ZNF254, AC092279.1, LINC00662, LINC02987, UQCRFS1, UQCRFS1-DT, POP4, C19orf12, ENSG00000289030, URI1, DPY19L3, DPY19L3-DT, CEP89,
FAAP24, ENSG00000289378, UBA2, LOC124904695, ZNF181, AC020910.5, ZNF599, TMEM147, TMEM147-AS1, COX6B1, IGFLR1, U2AF1L4, ENSG00000188223, PSENEN, ENSG00000267120, LIN37, PROSER3, SDHAF1, ALKBH6, ENSG00000248101, LOC101927572, CAPNS1, ZFP14, ZNF529, ZNF529-AS1,
ZNF461, ZNF567, ENSG00000225975, ZNF850, ZNF850-DT, ZNF790, ZNF829, ZNF568, ZNF420, AC010632.1, ZNF585B, ZNF383, ZNF875, ZNF570, ZNF569, ZNF573, ENSG00000267422, CATSPERG, PSMD8, MAP4K1, EIF3K, ECH1, SARS2, MRPS12, PAF1,
MED29, MIR4530, RPS16, SUPT5H, PSMC4, ZNF546, ZNF780B, ZNF780A, AC005614.1, ENSG00000269749, AKT2, PLD3, C19orf47, SHKBP1, COQ8B, ITPKC, SNRPA, ACTMAP, HNRNPUL1, EXOSC5, BCKDHA, DMAC2, RPS19, MEGF8, PHLDB3,
ZNF283, AC006213.2, ENSG00000267191, ZNF45, ZNF221, ZNF230, ZNF230-DT, ZNF222, ENSG00000267022, ENSG00000267144, ZNF284, ZNF225-AS1, ZNF225, ZNF234, ENSG00000289428, ZNF226, AC138470.2, ZNF227, ZNF233, ZNF235, ZNF112, ENSG00000267188, ZNF229, ZNF180, TOMM40,
ENSG00000267282, CLPTM1, CLASRP, GEMIN7, ERCC1, OPA3, QPCTL, SNRPD2, FBXO46, DMWD, SYMPK, IRF2BP1, CCDC61, PRKD2, SLC1A5, AC008622.2, AP2S1, LOC124904731, CCDC9, AC008532.1, DHX34, ENSG00000288827, KPTN, ENSG00000268061, NOP53

Transcription factor: GABPA (GA binding protein transcription factor subunit alpha)
